Organism: Homo sapiens
Source: ChEA3 tissue library, pancreas
Content: genes co-expressed with the factor in samples of this tissue

Co-expressed genes (300):
ITK, TESPA1, FCRL3, KLHL6, RASGRP4, IKZF3, LY9, TRARG1, ARHGAP15, LILRA2, KLRK1, MS4A6A, SYNE3, STAB2, ZNF831, KATNAL2, RAB44, FCGR2B, H1-4, POU2AF1, NLRC3, NCKAP1L, SIGLEC10, PARP15, TEX9,
KLRD1, P2RY8, CCDC180, TCEANC, ZC3H12D, TIFAB, SHISAL2A, PTPRC, IL16, EFCAB12, LILRB4, IL21R, RP1-274L7.4, HELB, LAX1, MYO1G, RNF125, TPH2, ANKRD36BP2, ZNF470, TPM3P9, TTC24, ADGRE2, LOXHD1, ARL11,
PRKCH, OR7E94P, TBC1D1, MEFV, CD6, SMAD2, TREML2, WHAMMP3, GBP4, TTC16, NHSL2, RABGAP1L, PRAMENP, POLR1HASP, CASP10, C12orf76, SIRPB1, TRAF3IP3, AFF3, NMUR1, CD38, LINC00680, KRT73, RP11-455G16.1, C4orf50,
OLA1P3, CLEC4E, RP11-705C15.2, WDFY4, CTCFL, CRACR2A, FAM78A, FPGT-TNNI3K, TOGARAM2, KLRG1, SYNE1, SLC24A4, DOCK2, DDHD1, ABCA13, CYB5R4, FGF13, ANKRD44, NIBAN3, SHE, SPN, CCDC66, APOL4, ABCA9, KIAA2012,
AKR1B15, RP11-169L17.3, KYNU, VNN3P, DNAH10, DYNAP, DOCK8, ERVW-1, AL023806.1, CCDC125, SIGLEC8, AKNA, GALR1, TTC7B, SFTPB, STK33, UBASH3A, PIK3R5, KCNV1, ZNF200, RP11-9J18.1, CHP2, SFMBT2, WHAMMP2, ABCC12,
LILRA4, LILRB5, ZNF549, MCF2L2, DMRTC2, MTO1, PATE4, CYB5R5, ZNF562, ANKRD20A19P, PRF1, FAM9C, TPO, SLC2A5, FCGR1BP, PPIP5K2, RP11-124L9.2, FAM124B, DNAAF4, CFAP92, LST1, MGAT4C, ABCA6, RP5-1000K24.2, RBM23,
ZKSCAN3, ANKLE1, NTRK3, GVINP1, KCNB1, HLA-L, ACSBG1, IGFL4, SLAMF6, AC008072.1, BLK, ZC3H11D, RCSD1, ACSM2A, PRAM1, IL2RB, ZNF445, ABRAXAS1, HTRA4, WDPCP, TPTEP1, SHISA9, PUS7L, MUC7, CPN2,
RP11-44F14.1, SLCO1A2, GOLGA8R, DIPK2B, ZNF519, RPL23AP82, RIPOR2, GBP5, FCRL6, SLC14A2, RDH16, OR9G3P, ACKR5, KLF8, PSTPIP1, FCN1, CFAP69, JAML, SLC27A5, UTS2B, INMT, TRAC, RGR, MTRFR, ALG11,
RP11-307A17.2, INO80C, SLC22A25, SMG1P7, TTC34, RP11-726G1.1, GSTM2, PRSS40A, TRAPPC3L, ZNF670-ZNF695, GPR65, RP11-402K9.1, PCDHA4, GRIN2B, RYR3, SULT1C5P, ARHGAP25, DNASE1L3, TCEANC2, OR11A1, TRAT1, TMC3, KLHL33, CSPG4P12, KIR3DX1,
TMC2, ARHGAP28, B4GALNT2, SLC1A6, MYO1F, PRDM7, MAP4K1, CECR7, CACNB4, LMAN1L, C1QTNF9, RP5-1063M23.3, RPS6KA5, RILPL2, CAPS2, ARHGAP9, GADL1, MYO18B, RP11-536C10.21, RARRES2P7, SHC4, CR1, SNX20, TMTC1, ACSM2B,
NEGR1, CYP4A11, ABCD1P2, RP11-452D2.2, CDH8, ZNF646P1, OR4A21P, DNM1P51, GNLY, WDR89, THEMIS, STARD9, SRARP, GOLGA6L22, FBXW7, CD3E, DNAH11, SPATA31E1, GIMAP5, C4BPB, GZMH, RP11-104C4.2, EPS15P1, GLIPR1L2, C2CD3,
FOXI2, MRPS5, LDHAL6CP, HNRNPA1P54, IKZF1, CPPED1, CD52, MYCLP2, NOS2P3, CEACAM3, CLEC7A, OR2T27, USP17L15, FTO, PEAK1, CCDC144NL, CD247, KIN, BCL11B, LECT2, ZNF788P, TBX21, CCDC91, OR14C36, CD28

Transcription factor: SCML4 (Scm polycomb group protein like 4)
